iModulon: Exuronate iModulon
Species: Escherichia coli K-12 MG1655
Database: iModulonDB, dataset modulome
Regulator: ExuR+Crp
Function: Galacturonate and glucuronate transport and catabolism
Category: Carbon Metabolism
Overlap with the known regulon: precision 60%, recall 67%
Method: independent component analysis of an RNA expression compendium
Expression variance explained: 0.18%

Member genes:
- sulA (b0958): cell division inhibitor SulA [Cell cycle control, cell division, chromosome partitioning]
- uxaB (b1521): tagaturonate reductase [Carbohydrate transport and metabolism]
- rspB (b1580): putative zinc-binding dehydrogenase RspB [Energy production and conversion]
- rspA (b1581): mandelate racemase/muconate lactonizing enzyme family protein RspA [Cell wall/membrane/envelope biogenesis]
- yeiQ (b2172): putative dehydrogenase, NAD-dependent [Carbohydrate transport and metabolism]
- uxaA (b3091): D-altronate dehydratase [Carbohydrate transport and metabolism]
- uxaC (b3092): D-glucoronate/D-galacturonate isomerase [Carbohydrate transport and metabolism]
- exuT (b3093): hexuronate transporter [Inorganic ion transport and metabolism]
- uxuA (b4322): D-mannonate dehydratase [Carbohydrate transport and metabolism]
- uxuB (b4323): D-mannonate oxidoreductase [Carbohydrate transport and metabolism]
